Organism: Homo sapiens
Source: GenCC gene-disease validity submissions

Genes (1):
- VPS4A (vacuolar protein sorting 4 homolog A): strong (autosomal dominant, Labcorp Genetics (formerly Invitae)) PMID:25356899 PMID:33186545; definitive (autosomal dominant, G2P) PMID:33186543 PMID:33186545; limited (autosomal recessive, G2P) PMID:33186543; strong (autosomal dominant, PanelApp Australia) PMID:33186543 PMID:33186545; 1 more

Disease: cerebellar hypoplasia-intellectual disability-congenital microcephaly-dystonia-anemia-growth retardation syndrome
Identifier: MONDO:0035819
